Organism: Escherichia coli K-12 MG1655
Source: iModulonDB, dataset precise278
Method: independent component analysis of an RNA expression compendium
Expression variance explained: 0.08%

Member genes:
- cueO (b0123): cuprous oxidase/multicopper oxidase with role in copper homeostasis [Secondary metabolites biosynthesis, transport, and catabolism]
- copA (b0484): Cu(+) exporting P-type ATPase [Inorganic ion transport and metabolism]
- cusS (b0570): sensory histidine kinase CusS [Signal transduction mechanisms]
- cusR (b0571): DNA-binding transcriptional activator CusR [Transcription]
- cusC (b0572): copper/silver export system outer membrane channel [Cell wall/membrane/envelope biogenesis]
- cusF (b0573): copper/silver export system periplasmic binding protein [Function unknown]
- cusB (b0574): copper/silver export system membrane fusion protein [Cell wall/membrane/envelope biogenesis]
- cusA (b0575): copper/silver export system RND permease [Inorganic ion transport and metabolism]

iModulon: Copper iModulon
Regulator: CusR or HprR or CueR
Function: Copper homeostasis
Category: Metal Homeostasis
Overlap with the known regulon: precision 100%, recall 42%
